Organism: Mus musculus
Source: Alliance of Genome Resources curated wild-type expression
Aspect: anatomical structure

Genes expressed here (10):
- Tshb (thyroid stimulating hormone, beta subunit): (TS25, RNA in situ) PMID:8027530; (TS22, RNA in situ) PMID:8027530
- Vegfd (vascular endothelial growth factor D): (TS25, RNA in situ) PMID:9622638
- Sall1 (spalt like transcription factor 1): (TS23, RNA in situ) PMID:21267068
- Crb1 (crumbs family member 1, photoreceptor morphogenesis associated): (TS22, RNA in situ) PMID:11744384; (TS20, RNA in situ) PMID:11744384
- Atp1b1 (ATPase, Na+/K+ transporting, beta 1 polypeptide): (TS23, RNA in situ) PMID:21267068
- Gabre (gamma-aminobutyric acid (GABA) A receptor, subunit epsilon): (TS23, immunohistochemistry) PMID:10022198
- Pitx1 (paired-like homeodomain transcription factor 1): (TS24, immunohistochemistry) PMID:10067870; (TS21, RNA in situ) PMID:10067870; 3 more
- Foxo1 (forkhead box O1): (TS26, knock-in reporter) PMID:21397048
- Cga (glycoprotein hormones, alpha subunit): (TS20, RNA in situ) PMID:10067870; (TS20, RNA in situ) PMID:8027530; 4 more
- Timeless (timeless circadian clock 1): (TS28, RNA in situ) PMID:9891984

Structure: adenohypophysis pars tuberalis
Identifier: EMAPA:17517
Parent terms: part of adenohypophysis
